Organism: Caenorhabditis elegans
Source: Alliance of Genome Resources disease annotations
Evidence codes: IEA electronic annotation

Associated genes (1):
- mev-1 (Succinate dehydrogenase cytochrome b560 subunit, mitochondrial): implicated via orthology, IEA based on SDHC (Hsa)

Disease: pheochromocytoma/paraganglioma syndrome 3
A paraganglioma characterized by the development of neuroendocrine tumors, usually in adulthood that has material_basis_in heterozygous mutation in the SDHC gene.
Identifier: DOID:0061218
Synonyms: extraadrenal pheochromocytoma and cervical paraganglioma; familial extraadrenal pheochromocytoma; familial glomus tumors 3; hereditary extraadrenal paragangliomas; Paragangliomas 3; PGL3
Parent terms: is a Hereditary Paraganglioma-Pheochromocytoma Syndromes
